Organism: Homo sapiens
Source: miEAA, GO Annotations indirect mature

microRNAs (4):
- hsa-let-7a-5p
- hsa-miR-199a-5p
- hsa-miR-21-5p
- hsa-miR-335-5p

microRNA set: positive regulation of glycoprotein biosynthetic process involved in immunological synapse formation (GO:2000526)
